GO term: negative regulation of vasculature development
Species: Danio rerio
Database: Gene Ontology annotations
Description: Any process that stops, prevents or reduces the frequency, rate or extent of vasculature development.
Identifier: GO:1901343
Synonyms: down regulation of vasculature development; down-regulation of vasculature development; downregulation of vasculature development
Parent terms: is a negative regulation of developmental process; is a negative regulation of multicellular organismal process; is a regulation of vasculature development
Regulates: negatively regulates vasculature development
Child terms with annotated genes: negative regulation of blood vessel morphogenesis (21)
Aspect: biological process
Evidence codes: IDA direct assay; IMP mutant phenotype

Genes annotated directly (1):
- hif1an (hypoxia inducible factor 1 subunit alpha inhibitor): acts upstream of or within, IDA PMID:25347788; IMP PMID:25347788

Further genes annotated to more specific terms (21):
- adgrb3 (adhesion G protein-coupled receptor B3)
- thbs2a (thrombospondin 2a)
- thbs1a (thrombospondin 1a)
- krit1 (KRIT1 ankyrin repeat containing)
- ptena (phosphatase and tensin homolog A)
- thbs1b (thrombospondin 1b)
- yjefn3 (YjeF N-terminal domain containing 3)
- adgrb1a (adhesion G protein-coupled receptor B1a)
- arhgap18 (Rho GTPase activating protein 18)
- sars1 (seryl-tRNA synthetase 1)
- cnmd (chondromodulin)
- dlk2 (delta like non-canonical Notch ligand 2)
- adgrb2 (adhesion G protein-coupled receptor B2)
- ism1 (isthmin 1)
- cdh5 (cadherin 5)
- s1pr1 (sphingosine-1-phosphate receptor 1)
- tp53 (tumor protein p53)
- ptenb (phosphatase and tensin homolog B)
- per2 (period circadian clock 2)
- sirt2 (sirtuin 2 (silent mating type information regulation 2, homolog) 2 (S. cerevisiae))
- thbs2b (thrombospondin 2b)
